microRNA set: PAK6
Species: Homo sapiens
Database: miEAA, miRTarBase mature

microRNAs (31):
- hsa-miR-106a-5p
- hsa-miR-106b-5p
- hsa-miR-136-5p
- hsa-miR-17-5p
- hsa-miR-192-5p
- hsa-miR-20a-5p
- hsa-miR-20b-5p
- hsa-miR-2117
- hsa-miR-215-5p
- hsa-miR-26b-5p
- hsa-miR-329-3p
- hsa-miR-3609
- hsa-miR-362-3p
- hsa-miR-3686
- hsa-miR-3941
- hsa-miR-4273
- hsa-miR-466
- hsa-miR-4672
- hsa-miR-4768-5p
- hsa-miR-4778-5p
- hsa-miR-4796-3p
- hsa-miR-519d-3p
- hsa-miR-526b-3p
- hsa-miR-548ah-5p
- hsa-miR-603
- hsa-miR-6833-3p
- hsa-miR-6845-3p
- hsa-miR-6873-3p
- hsa-miR-7156-5p
- hsa-miR-8485
- hsa-miR-93-5p
